# efferent axon development in posterior lateral line nerve

Organism: Danio rerio
Source: ZFIN single-gene phenotypes, by affected structure or process
Aspect: biological process

The process whose specific outcome is the progression of an efferent axon in the posterior lateral line nerve over time from its formation to the mature structure. This process includes axonogenesis and pathfinding of the efferent axons in the posterior lateral line nerve.

Genes whose perturbation gives this phenotype (1):
- kifbp (kinesin family binding protein): (disrupted) kifbp<st23/st23>; rw0130aTg ZDB-PUB-080209-11; (disrupted) rw0130aTg + MO1-kifbp ZDB-PUB-080209-11

Identifier: GO:0048929
Parent terms: is a efferent axon development in a lateral line nerve; part of posterior lateral line nerve development
